Peptidase family m19 (M19)
Drosophila melanogaster, FlyBase gene groups

Identifier: FBgg0001522
Child terms with annotated genes: M19 metallodipeptidases (M19P) (3); M19 non-peptidase homologs (M19-NPH) (1)

M19 metallodipeptidases (M19P) (3):
CG42750, CG44837, CG6154

M19 non-peptidase homologs (M19-NPH) (1):
CG5282
